Organism: Homo sapiens
Source: Harmonizome dataset GO Molecular Function Annotations 2015
Set type: molecular function

Genes (670):
ESD, CCR1, PPP4C, CHKA, SMPDL3A, DNAJC6, DIS3L, PTPRR, UFSP2, CILP, PLA2G4A, ABHD12, ACOT1, PLA2G4C, TDP1, BPNT1, PLCB4, HIBCH, NTPCR, EXOSC6, DNASE2, DAGLA, FASN, IMPA1, PTPN23,
PON1, PXDNL, RAG1, GDPD1, RNASE11, PDE6A, PGAP3, PFKFB3, ENPP1, TSN, PFKFB4, PLCH2, ACP4, TSEN15, NT5C, PHLPP2, HAGH, DFFB, WRN, VARS1, DLG1, ALKBH1, RNGTT, LYPLA1, DTD1,
ATP1A1, POP1, POLG, NTHL1, PLA2G3, RPE65, EXOSC10, RNASEL, BCHE, ACP6, CPSF3, PTPN14, RAD51C, MTM1, RIDA, ACOT4, PLA2G4D, PLPP2, PDE8A, SGPP1, CNP, PPP3CA, PLA2G7, LIPI, FAAH,
PDE3A, SSH3, NT5DC1, PPP2R1A, GOLT1A, MTMR4, HMOX1, BDKRB2, DICER1, HARBI1, NCEH1, PDE2A, RNASEK, REXO2, PAFAH2, PLB1, PPT2, ILKAP, EXOSC9, LGALS13, CTDSP1, AGO1, PNPLA2, DIS3, RNASE8,
PLCL1, XRN2, PNPLA4, EME1, EXD1, PPM1B, PPM1K, FAN1, ACOT7, POLD1, LYPLAL1, DUSP2, DDX1, PMS2, AEN, NT5C1A, NT5E, PDE1C, ARSK, POP5, PLD1, TPTE2, PTPRS, TSEN2, PDE6C,
EXOSC1, GPLD1, INPP5D, PDXP, SMUG1, PTPRN2, PPP1CC, PGAM5, PLCD3, EXOG, PPT1, EME2, PNPLA7, PTPN12, PPM1L, LPIN3, HDDC3, ARSJ, ERCC4, FBP2, PPM1G, INPP1, PAFAH1B3, RPS3, DUSP11,
BAAT, ENDOG, DUSP16, UBASH3B, PPP3CC, PLA2G2D, PLCXD3, ISG20L2, ACOT8, NT5DC4, PGAP1, EYA1, PHLPP1, IARS1, CTDSP2, RPP40, PLCZ1, PDE8B, PGAM1, RNASEH2B, PLPP3, ENPP7, CTDNEP1, PPP2R2A, N4BP2,
MTMR7, CDC25A, DCLRE1B, PPP1R8, PGP, LIPF, LIPH, EXOSC8, OGG1, MGLL, LHPP, NEIL1, CES4A, VARS2, PTPN3, APMAP, PTRH2, PTPRZ1, DUSP19, MTMR6, CA1, MTMR11, PNPLA3, ABHD2, LPIN2,
EXO5, CPPED1, PON2, DUSP12, PNLIPRP2, PTPN22, PLA2G10, TATDN2, PNPT1, SULF1, PLAAT4, PNLIP, PTPRC, EXD2, PPM1M, ARSH, PTPRA, SMPD2, NLGN4X, NANP, PTPN6, MTMR1, LIPE, PPP1CA, CNOT8,
RGN, PHOSPHO1, G6PC1, FEN1, PLPP5, POP7, EXOSC3, PLCL2, PLCB2, ENPP2, BPGM, CCL5, PPP1R3C, PPEF1, PELO, PGLS, PLCE1, PTPN11, PHOSPHO2, DNASE1L2, G6PC2, RAD9A, TREX2, PTPRN, SIAE,
TEFM, PNPLA6, PIKFYVE, MRE11, CAMK2G, ELAC2, PAN2, PTPRK, NME1, PLPP1, PDE6B, DROSHA, ITPK1, PPM1A, LIPJ, ENDOD1, STYXL2, SERAC1, CNOT7, PPP1R3D, PGAM2, SGPP2, LIPM, PLPPR4, EXOSC5,
PTPRJ, PLA2G12A, ZC3H12D, EXOSC7, AADACL2, PSPH, PLD4, H6PD, AOAH, CTDSPL, CES1, PXYLP1, PLCD4, DGCR8, RNASET2, MDP1, ACY3, MTMR12, DNASE2B, THEM4, RPP25, ACP7, PPP2R5D, CES3, ARSG,
THEM5, RCL1, APLF, PTPN20, PLCXD1, ARSF, ACOT12, IAH1, DCLRE1C, G3BP1, PLA2G12B, CHRM5, DUSP29, RNASEH2A, EPHX2, PLD3, PTPMT1, PON3, PDE4D, PPP4R1, PLA2G2E, PDE6G, INPP4A, PDE12, G6PC3,
CCR5, TDP2, AZGP1, RAD50, NOCT, SBF1, CES5A, DUSP21, SMG6, SMPD1, PAFAH1B2, F2RL2, ACOT11, TATDN1, BKGD, PTPN21, STYXL1, ERI3, AARS1, ACP3, PTPRU, ASPA, TREX1, TG, PTPRD,
RNASE3, CILP2, HACD2, DUSP9, PLPP4, NUDT16, PPM1F, ABHD5, PTP4A1, ZRANB3, PLCB3, PPIP5K1, CDC25B, PARN, CNOT2, SETMAR, OLAH, LARS1, CDC14A, PTER, LCK, ISG20, ERCC1, PDE5A, RPAP2,
ACP5, PLA2G6, NT5DC3, PPIP5K2, GDE1, CES2, NLGN4Y, EYA4, CA2, PDE7A, PHPT1, INPP5K, GDPD4, PLA2G4F, PDE6H, PDP1, DUSP10, ACOT13, PDE4C, INPP4B, INPP5J, ALPG, NT5C3B, DIS3L2, ABHD6,
STS, PDP2, ANG, RNASE4, INPP5F, ABHD1, PTPN7, CDKN3, DBR1, PLA2G4E, DCLRE1A, LOC81691, PLPPR3, MTMR9, LIPK, PLD2, RPP38, BPNT2, PTRHD1, TATDN3, MTMR8, TSNAX, PDE1A, LARS2, MTMR3,
TPTE, PPM1N, PROCA1, ERN2, PTPRG, PPM1H, RNASE6, EDNRA, PTPRE, DNASE1L3, ALPI, PPP3R1, IARS2, SACM1L, ERI2, UFSP1, DUSP18, APEX1, DUSP13B, PDE3B, TIMM50, OCRL, PNLIPRP1, NEIL3, PDE7B,
CTDSPL2, HMGA2, CNOT6L, CHRM1, DNA2, PTPN1, AADACL4, PTPN9, GDPD5, APEX2, DTD2, XRN1, NLGN1, TSEN34, DUSP15, PTP4A3, DXO, FIG4, PTPRB, SSH2, MEIOB, MRPL58, CNOT1, DUSP4, PLA2G15,
MPPE1, MRPL44, CTDP1, TIGAR, GNPAT, DUSP14, OC90, INPP5A, PTPN18, CHRM3, PFKFB2, FBP1, ASTE1, PLA2G2F, ENDOV, MUS81, DAGLB, ALPL, LIPC, NUDT7, PLPPR2, PNKD, UBLCP1, GOLT1B, PPP1R3B,
DLGAP5, MTMR14, ARSI, CLC, PDE9A, RNASE1, SULF2, RAD1, SMPD4, PLA2G1B, NT5C2, POP4, RPP21, PAN3, NLGN3, PPP2CB, NT5M, SMPDL3B, ERI1, REXO4, IDS, SYNJ1, PTP4A2, PLCG1, PPM1J,
ARSA, CDC25C, ACSBG2, MBD4, PPP6C, PNLIPRP3, ALPP, DNASE1L1, LIPN, SMPD3, GDPD2, PTPN2, DUSP22, PPEF2, DUSP28, GDPD3, PGAM4, NLGN2, DNASE1, ACOT2, PPP5C, PTPN13, ENPP6, SBF2, EYA2,
C3AR1, PTPRO, PTRH1, LPIN1, NT5C3A, AADAC, INPP5B, ACOT6, PLCB1, SYNJ2, PPA2, DUSP8, INPP5E, DUSP26, PRDX6, ZC3H12C, ELAC1, RNASE7, SAMHD1, CASR, RPP30, SSH1, MTMR10, ABHD3, PTPDC1,
CDC14B, GNS, MAP1S, PNKP, ADORA1, GALNS, ACHE, IMPA2, STYX, PTPN4, PLA2G2A, ENOPH1, PTPRT, SND1, PDE10A, ZC3H12A, APTX, PTPRM, NAPEPLD, PLAAT3, CCKBR, ENPP3, DUSP5, AGO2, ZC3H12B,
MTMR2, SLX4, DUSP7, PLD6, ACP2, PPP1CB, ACP1, PDE4A, PDE6D, MINPP1, SSU72, FANCM, DUSP1, ARSB, ASPG, LPL, EXD3, PLCD1, REXO1, PPM1D, PDE4B, PTPN5, TNS2, PPP3CB, EXOSC2,
PTEN, PPM1E, DCP2, GEN1, DUSP23, EYA3, EXOSC4, RBBP8, PLA1A, PNPLA8, PTPRF, ACOT9, PPME1, SGSH, PLCH1, PDE1B, LIPA, MAP2K1, DUSP6, XRCC3, EXO1, CYCS, NEIL2, PLCG2, PPTC7,
PLCXD2, ERCC5, PDIA3, USB1, RNASEH1, PDE11A, LIPG, PLA2G5, ERN1, RNASE2, MGME1, ENDOU, ARSD, PPP2CA, CNOT6, DUSP3, GPCPD1, ARSL, NT5DC2, PFKFB1

Gene set: hydrolase activity, acting on ester bonds
Catalysis of the hydrolysis of any ester bond. (Gene Ontology, GO_0016788)
Link: http://amigo.geneontology.org/amigo/term/GO:0016788
